Organism: Mus musculus
Source: Alliance of Genome Resources curated wild-type expression
Aspect: anatomical structure

Genes expressed here (1):
- Sulf2 (sulfatase 2): (TS17, knock-in reporter) PMID:17593974; (TS19, knock-in reporter) PMID:17593974

Further genes annotated to more specific terms (161):
Cyb561, Wdr90, Cp, Efhc1, Fras1, Ywhae, Dnah6, Tdrd7, Fbxw4, Efhb, Cldn2, Lmx1a, Slc7a10, Dbx1, Firre, Podn, Map3k19, Notch3, Smim14, Spint2, Casp7, Dnah9, Crocc, Atp11c, Acaa2,
Clec14a, Hfe, Kank1, Ccno, S100a4, Pax3, Slco1a4, Mir9-2, Lgmn, Smim5, Eola1, Cfap91, Matn2, Tead1, Htra1, Smad5, Il17rd, Tekt4, Iqcg, Galnt7, Mtch1, Dlc1, Naga, P3h2, Mtcl1,
Ccdc40, Agbl4, Sgk1, Slc24a5, Hes1, Rsph3a, Abcg5, Dmrta2, Fam161a, Fam81a, Spa17, Fgf8, Vegfc, Igdcc3, Lrp1b, Fmod, Pthlh, Tctn3, Plekha4, Epb41l2, Fstl1, Nsun7, Nectin3, Slc39a12, Lrba,
Mrap, Rspo1, Nefm, Rnaset2b, Rspo2, Scube2, Pde10a, Hydin, Itpr1, Pdgfa, Pax6, Dnah2, Drc2, Ccn4, Tgif1, Asic4, Samd5, Col8a1, Gpsm2, Slc31a1, Armc2, Slc6a15, Tfap2d, Gsta4, Serhl,
Pole2, Mlf1, Smad9, Grem1, C130021I20Rik, Nek5, Edaradd, Emx2, Mtus2, Drc3, Prr32, Neurog1, Hsf2, Spdef, Ak9, Phactr2, Bsx, Alx4, Kbtbd4, Zic2, Smad1, Parvb, Pdha1, Cep152, Clybl,
Ptprm, Npr3, Tpd52l1, Ttll5, Rnaset2a, Baiap2l1, Wnt1, Rfx4, Mir9-1, Lmx1b, Wnt2b, Fgfr3, Rsph3b, Hes3, Neurog2, Notch2, Wdpcp, Cfap298, Galnt12, Slit2, Bmp4, Ccdc180, Cenpw, Cep126, Bmp6,
Nog, Dnaja4, Pde6c, Kcna5, Notch1, Robo3, Rai14, Dnai4, Lrpap1, Dnah12, Klkb1

Structure: forebrain roof plate
Identifier: EMAPA:38338
Parent terms: is a brain roof plate; part of forebrain
Child terms with annotated genes: telencephalon roof plate (11); diencephalon roof plate (158)
